Bcl6b (B cell CLL/lymphoma 6, member B)
Mus musculus, DoRothEA, low-confidence levels D and E

Confidence scale: A (highest, curated) to E (lowest, predicted from motifs or co-expression)

Confidence E, positive mode of regulation (693):
9930012K11Rik, A4galt, Aadacl4, Aadacl4fm1, AAdacl4fm3, Aadacl4fm4, Aadacl4fm5, Aasdhppt, Aass, Abca13, Abca5, Abi3, Acad10, Acad12, Acat2, Acat3, Ackr3, Acvrl1, Adam15, Adamts3, Adcy4, Adgrf1, Adgrf5, Adgrl2, Adgrl4,
Adpgk, Aebp1, Afap1l1, Aff3, Afmid, Agap3, Aif1, Airim, Akr1d1, Alas2, Alkbh3, Alox5ap, Amn1, Angpt2, Ank3, Ankar, Ankhd1, Ano6, Aplnr, Aqp1, Arap3, Arhgap17, Arhgap23, Arhgap31, Arhgef15,
Arhgef2, Arpp21, Asic1, Aspm, Atg9b, Atp6ap1l, Atp8b2, Avpr2, AW554918, B3gnt8, Baalc, Bbs2, Bcam, Bcorl1, Bmerb1, Bmp4, Bst2, C2cd4c, Ca4, Cacna1e, Calb1, Calcoco1, Caps2, Card10, Caskin2,
Catspere1, Cbfa2t3, Cblb, Cblif, Cc2d2a, Ccdc178, Ccdc33, Ccdc51, Ccdc8, Ccdc81, Ccdc88c, Ccl21a, Ccl21b, Ccl21c, Ccl21d, Ccm2l, Ccnd3, Ccrl2, Cd34, Cd36, Cd38, Cd69, Cd74, Cd79b, Cd93,
Cdc42ep2, Cdh5, Cdh6, Cdk11b, Cdk12, Cdkl1, Cds1, Celsr3, Cercam, Chchd6, Chst1, Ciita, Clasp1, Clcnka, Clcnkb, Cldn5, Clec14a, Clec1a, Clspn, Cmtm3, Cntnap4, Coa7, Col17a1, Col23a1, Col25a1,
Cox4i2, Coxfa4l2, Cpeb1, Cpeb3, Cpeb4, Cpne4, Crb1, Crip2, Csf1, Cst11, Cthrc1, Ctsg, Ctso, Cwh43, Cx3cl1, Cygb, Cyren, Cyyr1, Dbn1, Dcaf1, Dchs1, Dennd2a, Dgkg, Dhcr24, Dio2,
Dipk2b, Dlc1, Dll1, Dll4, Dmbt1, Dnaaf3, Dnajc19, Doc2b, Dock4, Dock6, Dse, Dsp, Dst, Dusp28, Dyrk1a, Dysf, Ecm2, Ecscr, Efcc1, Efnb2, Egfl7, Egr3, Ehd2, Eif3e, Eif4g3,
Elf5, Elk3, Elof1, Emc7, Emcn, Enox1, Entr1, Epha2, Ephx1, Ephx4, Erg, Erp27, Esam, Esm1, Ets1, Etv4, Eva1a, Exoc3l, Exoc3l2, F2rl3, F8, Fabp1, Fabp6, Fam110d, Fam111a,
Fam120b, Fam167b, Fam43a, Fanci, Fate1, Fbxl5, Fbxw7, Fdps, Fes, Fgd5, Fhl2, Fkbp5, Fli1, Flt1, Flt4, Fmnl3, Foxo1, Fpgt, Frmd4b, Frs2, Fscn1, Fsd1, Fut1, Fyb2, Fyn,
Gabrb2, Gabrd, Galnt14, Gbe1, Gca, Gcn1, Gcnt1, Gcnt2, Gemin8, Ghr, Gimap6, Gins1, Gipc3, Gja4, Glp2r, Glyr1, Gnai2, Gne, Gng11, Gpd1l, Gphr, Gpr176, Gpr4, Grpel2, Gucy2c,
H2-Q5, H2-T13, Hdac6, Hecw2, Helq, Hemgn, Hic1, Hid1, Hlf, Hlx, Hnrnpab, Hoxa13, Hpgd, Hrh1, Hsd3b7, Hspa12b, Htr3b, Htra2, Hyal2, Iars2, Icam2, Icosl, Ifnb1, Ift74, Iftap,
Igfbp4, Il1rn, Il22ra1, Il23a, Il23r, Il27ra, Il2ra, Il33, Inava, Inhbb, Ino80c, Inpp1, Inpp5j, Ipo4, Iqcg, Iqsec3, Irak2, Irf4, Ist1, Itga6, Itgax, Itih4, Itpkb, Itsn1, Iws1,
Izumo1, Jcad, Jdp2, Jmy, Kank3, Katna1, Kbtbd2, Kcnk4, Kcnn3, Kctd14, Kdm1a, Khdc1a, Khdc1b, Khdc1c, Kif26a, Kitl, Klhl13, Klhl40, Kmt2e, Knl1, Krt72, Krtap13-1, Ksr1, Layn, Lca5l,
Ldb2, Ldhc, Ldlr, Lhx6, Lhx9, Lmo7, Lonp1, Loxhd1, Loxl2, Lpin1, Lrit2, Lrrc31, Lrrc32, Ltbp4, Ltf, Lxn, Lypd5, Lzts1, Magi1, Mall, Map3k11, Marchf5, Marcksl1, Maskbp3, Mcf2l,
Mdfi, Me3, Mecom, Mef2c, Meox1, Mesp2, Mfng, Mgll, Mgme1, Mical2, Mideas, Mmrn2, Mpp4, Mrps9, Mtrf1, Myc, Myct1, Myo5c, Myoz3, N4bp2, N4bp3, Naaladl1, Nab2, Nav1, Nbea,
Nbl1, Ncor2, Ndufc2, Nedd1, Nes, Neurl1b, Nfib, Nhej1, Nherf2, Nim1k, Nlrc5, Nog, Nol4l, Nono, Nos3, Nostrin, Notch1, Nova2, Npr1, Nrarp, Nrn1, Nrp1, Nrros, Ntrk2, Nucb1,
Nup88, Nup93, Nynrin, Oaf, Oas2, Oas3, Oit3, Or14j1, Or3a1, Or3a1b, Or3a1c, Or51g1, Or5l13, Or5l14, Or5m10, Or5m10b, Or6c76, Or6c76b, Or6f1, Or8j3, Or8j3b, Or8j3c, Osbpl9, Otx1, Oxr1,
Pabir2, Pak2, Pald1, Palm, Paqr8, Pars2, Pcdh10, Pcdh12, Pcdh17, Pcdha5, Pcdhb19, Pcdhga1, Pcdhga3, Pcnx2, Pdgfb, Pdpn, Pdzd11, Pdzd2, Pecam1, Pemt, Phc3, Phf23, Phf8, Pik3c2b, Pitpnm2,
Pkd1l1, Pkd1l2, Pkn3, Pla2g3, Plat, Plekhb1, Plekhg1, Plekho2, Plk2, Plpbp, Plvap, Plxnd1, Pmaip1, Pmfbp1, Pml, Pnkp, Pnp, Pnp2, Podxl, Ppfibp1, Ppm1f, Ppp1r26, Ppp2r2a, Prex2, Prickle1,
Prkacb, Prkch, Prkd2, Prkn, Prmt2ip, Procr, Pros1, Prr29, Prrg3, Prtg, Prx, Psd4, Psmb9, Psmd2, Pthlh, Ptp4a1, Pura, Pvrig, Rab3il1, Rab5a, Rad50, Ramp2, Ramp3, Rapgef4, Rapgef5,
Rarb, Rasgrf2, Rasgrp3, Rasip1, Rgs12, Rgs3, Rgs5, Rhoc, Rhoj, Ripor1, Ripor2, Ripply1, Rnf220, Rnps1, Robo4, Rtn4rl2, Rttn, S1pr1, Samd11, Samd13, Samd14, Samd3, Scarf1, Scn10a, Scn11a,
Scn3b, Scn4b, Sdf2l1, Sdk1, Sdk2, Sdsl, Sec61g, Selenop, Sema3e, Sema3f, Sema4c, Sema6a, Sema6b, Senp2, Serpina5, Serpinb8, Sf3b1, Sh2b3, Sh2d1b1, Sh2d1b2, Sh2d3c, Sh3bp5l, Sh3glb1, Shank3, Shroom4,
Sik3, Sipa1, Slc13a3, Slc16a13, Slc16a14, Slc17a4, Slc1a5, Slc23a3, Slc24a4, Slc26a4, Slc35g2, Slco1c1, Smad7, Smagp, Smarce1, Smco3, Smtn, Snai1, Sncg, Snrk, Snrnp48, Snx5, Socs2, Sorl1, Sowahd,
Sox18, Sox7, Spg7, Spidr, Spin4, Spry1, Sra1, Srrm3, Srsf11, Srxn1, St8sia4, Stard8, Stc1, Sting1, Stk32b, Stk32c, Stpg1, Stt3a, Stxbp1, Supt3, Sv2b, Syne2, Synpo, Syt12, Taar2,
Tab2, Tal1, Tamalin, Tbc1d23, Tbc1d8, Tbk1, Tbx3, Tbxa2r, Tcf15, Tcf4, Tcim, Tdo2, Tdp1, Tead3, Terb2, Tescl, Tex12, Thsd1, Ticam1, Ticrr, Tie1, Tinagl1, Tk1, Tm4sf1, Tma7,
Tmc6, Tmc7, Tmem233, Tmem247, Tmem255b, Tmem273, Tmem44, Tmem88, Tmod3, Tmprss11d, Tmx3, Tnc, Tnfaip1, Tnfaip8l1, Tnfrsf11a, Tnfrsf25, Tnfrsf4, Tnfsf15, Tnip3, Tnni3k, Top2a, Tpm4, Tpx2, Trappc10, Trib3,
Trim33, Trim72, Triobp, Trmt1, Trpm7, Trpv2, Trpv5, Tsc1, Tsc22d3, Tspan18, Tspan9, Ttc19, Tub, Txn1, Ube2u, Ubn1, Ubr4, Ushbp1, Usp16, Uts2b, Vegfc, Veph1, Vgll2, Vip, Vps8,
Vsig2, Wdpcp, Wdr1, Wiz, Wscd1, Xaf1, Ylpm1, Zbtb18, Zbtb35, Zbtb46, Zc3h12c, Zdhhc8, Zfp521, Zfp638, Zfp69, Zfyve28, Zkscan5, Zmpste24
